Organism: Xenopus tropicalis
Source: Gene Ontology annotations
Aspect: molecular function
Evidence codes: IEA electronic annotation

Genes annotated directly (2):
- pofut3 (protein O-fucosyltransferase 3): enables, IEA
- pofut4 (protein O-fucosyltransferase 4): enables, IEA

Further genes annotated to more specific terms (10):
fut3, fut4, fut5, fut6, fut6.2, fut7, fut9, LOC100485897, LOC100497863, LOC100498016

GO term: alpha-(1->3)-fucosyltransferase activity
Catalysis of the transfer of an L-fucosyl group from GDP-beta-L-fucose to an acceptor molecule to form an alpha-(1->3) linkage.
Identifier: GO:0046920
Synonyms: alpha(1,3)-fucosyltransferase activity; alpha-(1,3)-fucosyltransferase activity; alpha-1,3-fucosyltransferase activity
Parent terms: is a fucosyltransferase activity
Child terms with annotated genes: 4-galactosyl-N-acetylglucosaminide 3-alpha-L-fucosyltransferase activity (10)
